Set: Parkinson disease
Species: Homo sapiens
Database: Harmonizome dataset PANTHER Pathways
Description: A progressive, degenerative neurologic disease characterized by a TREMOR that is maximal at rest, retropulsion (i.e. a tendency to fall backwards), rigidity, stooped posture, slowness of voluntary movements, and a masklike facial expression. Pathologic features include loss of melanin containing neurons in the substantia nigra and other pigmented nuclei of the brainstem. LEWY BODIES are present in the substantia nigra and locus coeruleus but may also be found in a related condition (LEWY BODY DISEASE, DIFFUSE) characterized by dementia in combination with varying degrees of parkinsonism. (Adams et al., Principles of Neurology, 6th ed, p1059, pp1067-75). A neurodegenerative disease that results_from degeneration of the central nervous system that often impairs the sufferer's motor skills, speech, and other functions. (Experimental Factor Ontology, EFO_0002508)
Link: http://www.pantherdb.org/pathway/pathDetail.do?clsAccession=P00049
Set type: pathway
Association: protein-pathway associations from curated pathways
Measurement: association by literature curation

Genes (80):
- BLK (BLK proto-oncogene, Src family tyrosine kinase)
- CASK (calcium/calmodulin dependent serine protein kinase)
- CCNE1 (cyclin E1)
- CCNE2 (cyclin E2)
- CSK (C-terminal Src kinase)
- CSNK1A1 (casein kinase 1 alpha 1)
- CSNK1A1L (casein kinase 1 alpha 1 like)
- CSNK1D (casein kinase 1 delta)
- CSNK1G2 (casein kinase 1 gamma 2)
- CSNK1G3 (casein kinase 1 gamma 3)
- CSNK2A1 (casein kinase 2 alpha 1)
- CSNK2A2 (casein kinase 2 alpha 2)
- CSNK2B (casein kinase 2 beta)
- CUL1 (cullin 1)
- ELK1 (ETS transcription factor ELK1)
- FBXW7 (F-box and WD repeat domain containing 7)
- FGR (FGR proto-oncogene, Src family tyrosine kinase)
- FRK (fyn related Src family tyrosine kinase)
- FYN (FYN proto-oncogene, Src family tyrosine kinase)
- GPR37 (G protein-coupled receptor 37)
- GRK2 (G protein-coupled receptor kinase 2)
- GRK3 (G protein-coupled receptor kinase 3)
- HCK (HCK proto-oncogene, Src family tyrosine kinase)
- HSPA1L (heat shock protein family A (Hsp70) member 1 like)
- HSPA2 (heat shock protein family A (Hsp70) member 2)
- HSPA5 (heat shock protein family A (Hsp70) member 5)
- HSPA6 (heat shock protein family A (Hsp70) member 6)
- HSPA8 (heat shock protein family A (Hsp70) member 8)
- HSPA9 (heat shock protein family A (Hsp70) member 9)
- LCK (LCK proto-oncogene, Src family tyrosine kinase)
- LYN (LYN proto-oncogene, Src family tyrosine kinase)
- MAPK1 (mitogen-activated protein kinase 1)
- MAPK10 (mitogen-activated protein kinase 10)
- MAPK12 (mitogen-activated protein kinase 12)
- MAPK14 (mitogen-activated protein kinase 14)
- MAPK15 (mitogen-activated protein kinase 15)
- MAPK3 (mitogen-activated protein kinase 3)
- MAPK7 (mitogen-activated protein kinase 7)
- MAPK8 (mitogen-activated protein kinase 8)
- MAPK9 (mitogen-activated protein kinase 9)
- NDUFV2 (NADH:ubiquinone oxidoreductase core subunit V2)
- PLD2 (phospholipase D2)
- PRKN (parkin RBR E3 ubiquitin protein ligase)
- PSMA1 (proteasome 20S subunit alpha 1)
- PSMA2 (proteasome 20S subunit alpha 2)
- PSMA3 (proteasome 20S subunit alpha 3)
- PSMA4 (proteasome 20S subunit alpha 4)
- PSMA5 (proteasome 20S subunit alpha 5)
- PSMA6 (proteasome 20S subunit alpha 6)
- PSMA7 (proteasome 20S subunit alpha 7)
- PSMA8 (proteasome 20S subunit alpha 8)
- PSMB1 (proteasome 20S subunit beta 1)
- PSMB10 (proteasome 20S subunit beta 10)
- PSMB3 (proteasome 20S subunit beta 3)
- PSMB7 (proteasome 20S subunit beta 7)
- SEPTIN5 (septin 5)
- SFN (stratifin)
- SLC6A3 (solute carrier family 6 member 3)
- SNCA (synuclein alpha)
- SNCAIP (synuclein alpha interacting protein)
- SNCB (synuclein beta)
- SNCG (synuclein gamma)
- SRC (SRC proto-oncogene, non-receptor tyrosine kinase)
- STUB1 (STIP1 homology and U-box containing protein 1)
- STX12 (syntaxin 12)
- STX7 (syntaxin 7)
- TH (tyrosine hydroxylase)
- TOR1A (torsin family 1 member A)
- TOR2A (torsin family 2 member A)
- UBE2J2 (ubiquitin conjugating enzyme E2 J2)
- UBE2L3 (ubiquitin conjugating enzyme E2 L3)
- UBE2L6 (ubiquitin conjugating enzyme E2 L6)
- UCHL1 (ubiquitin C-terminal hydrolase L1)
- YES1 (YES proto-oncogene 1, Src family tyrosine kinase)
- YWHAB (tyrosine 3-monooxygenase/tryptophan 5-monooxygenase activation protein beta)
- YWHAE (tyrosine 3-monooxygenase/tryptophan 5-monooxygenase activation protein epsilon)
- YWHAG (tyrosine 3-monooxygenase/tryptophan 5-monooxygenase activation protein gamma)
- YWHAH (tyrosine 3-monooxygenase/tryptophan 5-monooxygenase activation protein eta)
- YWHAQ (tyrosine 3-monooxygenase/tryptophan 5-monooxygenase activation protein theta)
- YWHAZ (tyrosine 3-monooxygenase/tryptophan 5-monooxygenase activation protein zeta)
